Organism: Saccharomyces cerevisiae
Source: YeastEnrichr library GO Biological Process 2018
Set type: genes annotated to a Gene Ontology biological process

Genes (17):
AI3, AI4, AI5_ALPHA, COX1, COX13, COX2, COX3, COX4, COX5A, COX5B, COX6, COX7, COX8, COX9, CYC1, CYC7, MTC3

Set: mitochondrial electron transport, cytochrome c to oxygen (GO:0006123)
